GO term: adenyl ribonucleotide binding
Species: Candidozyma auris
Database: Gene Ontology annotations
Description: Binding to an adenyl ribonucleotide, any compound consisting of adenosine esterified with (ortho)phosphate or an oligophosphate at any hydroxyl group on the ribose moiety.
Identifier: GO:0032559
Parent terms: is a adenyl nucleotide binding; is a purine ribonucleotide binding
Child terms with annotated genes: ATP binding (783); AMP binding (6); cAMP binding (1); ADP binding (2)
Aspect: molecular function
Further genes annotated only to more specific terms: 788
Evidence codes: IEA electronic annotation

Genes annotated directly (1):
- B9J08_000020: enables, IEA
